Curated Gene Ontology annotations of one organism
Evidence codes: ISS sequence or structural similarity

host cell Golgi apparatus (cellular component, GO:0044177)
- ORF2 (Capsid protein): located in, ISS

host cell cytoplasm (cellular component, GO:0030430)
- ORF2: located in, ISS

host cell endoplasmic reticulum (cellular component, GO:0044165)
- ORF2: located in, ISS

host cell nucleus (cellular component, GO:0042025)
- ORF2: located in, ISS

host cell surface (cellular component, GO:0044228)
- ORF2: located in, ISS

Organism: Hepatitis E virus (isolate rhesus)
